microRNA set: epinephrine uptake (GO:0051625)
Species: Homo sapiens
Database: miEAA, GO Annotations indirect mature

microRNAs (63):
hsa-miR-6883-5p hsa-miR-30c-2-3p hsa-miR-23b-5p hsa-miR-148b-3p hsa-miR-7106-5p hsa-miR-4507 hsa-miR-3940-5p hsa-miR-23a-5p hsa-miR-665 hsa-miR-940 hsa-miR-4445-3p hsa-miR-383-3p hsa-miR-6808-5p hsa-miR-4753-3p hsa-miR-887-5p hsa-miR-149-3p hsa-miR-7160-5p hsa-miR-4330 hsa-miR-6788-5p hsa-miR-4756-5p hsa-miR-3122 hsa-miR-6839-3p hsa-miR-1273h-5p hsa-miR-4739 hsa-miR-4768-3p
hsa-miR-24-3p hsa-miR-4478 hsa-miR-4649-3p hsa-miR-3689b-3p hsa-miR-548al hsa-miR-499b-5p hsa-miR-3913-5p hsa-miR-3689a-3p hsa-miR-4728-5p hsa-miR-4291 hsa-miR-6780a-5p hsa-miR-4639-3p hsa-miR-147a hsa-miR-519d-5p hsa-miR-4722-5p hsa-miR-6893-5p hsa-miR-450a-1-3p hsa-miR-30c-1-3p hsa-miR-545-3p hsa-miR-3689c hsa-miR-6779-5p hsa-miR-130b-5p hsa-miR-519e-5p hsa-miR-1827 hsa-miR-6799-5p
hsa-miR-6513-5p hsa-miR-515-5p hsa-miR-4494 hsa-miR-1272 hsa-miR-9-5p hsa-miR-1322 hsa-miR-6785-5p hsa-miR-1321 hsa-miR-5695 hsa-miR-124-3p hsa-miR-452-3p hsa-miR-30b-3p hsa-miR-3929
